# ARC-L complex

Organism: Homo sapiens
Source: Harmonizome dataset CORUM Protein Complexes
Set type: protein complex
Association: protein-protein complex associations from curated complexes
Measurement: association by literature curation

Genes (14):
MED12, MED23, MED7, MED15, MED14, MED24, MED6, MED13, MED17, MED25, MED21, CDK8, CCNC, MED1

Link: http://mips.helmholtz-muenchen.de/genre/proj/corum/complexdetails.html?id=287
